Organism: Homo sapiens
Source: Harmonizome dataset GeneRIF Biological Term Annotations
Set type: biological term
Association: gene-biological term associations from literature-supported statements describing functions of genes
Measurement: association by literature curation

Genes (17):
STAT5A, CASP3, ERBB2, CYP3A5, FCGR3A, CYP3A4, BCL2, PTGS2, MAPK14, TERT, ABCC10, BRCA1, CASP9, STAT3, TP53, TUBB3, RAF1

Set: vinorelbine
A vinca alkaloid with a norvinblastine skeleton. (Chemical Entities of Biological Interest Ontology, CHEBI_480999)
